microRNA set: HIST1H2BL
Species: Homo sapiens
Database: miEAA, NPInter mature

microRNAs (3):
hsa-miR-877-3p, hsa-miR-580-3p, hsa-miR-335-3p
